kras
Homo sapiens, Harmonizome dataset GeneRIF Biological Term Annotations

Kirsten rat sarcoma viral oncogene homolog. This gene, a Kirsten ras oncogene homolog from the mammalian ras gene family, encodes a protein that is a member of the small GTPase superfamily. A single amino acid substitution is responsible for an activating mutation. The transforming protein that results is implicated in various malignancies, including lung adenocarcinoma, mucinous adenoma, ductal carcinoma of the pancreas and colorectal carcinoma. Alternative splicing leads to variants encoding two isoforms that differ in the C-terminal region. [provided by RefSeq, Jul 2008] (NCBI Entrez Gene Database, 3845)

Set type: biological term
Association: gene-biological term associations from literature-supported statements describing functions of genes
Measurement: association by literature curation

Genes (218):
ABI1, ADM, AKT1, ALK, ANXA1, APC, API5, AR, AREG, ARHGAP35, AURKA, BCL2, BCL2L1, BIRC5, BMP4, BRAF, CAV1, CCND1, CDH1, CDK4, CDK5, CDKN1A, CDKN2A, CENPE, CLIC4,
CSE1L, CSF2, CTBP1, CTNNB1, CXCL12, CXCL8, CYFIP2, CYP1B1, DAB2IP, DAPK1, DCC, DCN, DNMT3B, DUSP4, EGF, EGFR, EML4, EPAS1, EPHA2, ERBB2, ERBB3, EREG, ERH, ESR1, ETS1,
F3, FCGR2A, FCGR3A, FGFR2, FGFR3, FLT1, GAST, GATA2, GLI3, GNAS, GSK3B, GSTP1, HDAC6, HGF, HIC1, HIF1A, HNRNPA1, HNRNPA2B1, HRAS, HSPB1, ICMT, IFNG, IGF1, IGF2BP1, IGFBP2,
IGFBP4, IL17A, IL22, IL23A, IL6, IQGAP1, IRS1, ITGB4, KDR, KIT, KLF5, KLF6, KRAS, LIN28B, MAP2K1, MAP2K2, MAPK1, MAPK14, MAPK3, MAPK7, MAX, MECOM, MEN1, MET, MGMT,
MIR127, MIR134, MIR143, MIR145, MIR181A1, MIR181D, MIR18A, MIR193A, MIR200B, MIR200C, MIR21, MIR217, MIR221, MIR222, MIR27A, MIR30B, MIR34B, MIR433, MIR622, MIR96, MIR99A, MIRLET7A1, MIRLET7B, MIRLET7C, MIRLET7G,
MLH1, MMP10, MMP9, MSH2, MTOR, MUTYH, MYC, MYOD1, NAT2, NCOA4, NEWENTRY, NFE2L2, NFKB1, NHEJ1, NKX2-1, NOS3, NOX1, NRAS, PAWR, PDGFRA, PDPK1, PIK3CA, PIK3CD, PIM1, PLA2G2A,
PLAU, PLK1, PPARG, PRKCD, PROM1, PRTN3, PTCH1, PTEN, PTGS2, PTPN2, PTPRJ, RAC1, RAD21, RAF1, RALA, RALB, RASA1, RASSF1, RASSF2, RASSF5, RB1, RBBP4, RBM5, RELA, RET,
RHOA, ROS1, RPS6KB2, RREB1, RRM2, RXRA, SCRIB, SDC1, SDC2, SDC4, SFRP2, SIRT1, SIRT2, SLC2A1, SMAD4, SMURF2, SMYD3, SNRPE, SOD1, SOS1, SPHK1, SSPN, STAT5B, STK11, STK3,
STK33, STMN1, TBK1, TERT, THRB, TNFRSF11A, TNFRSF11B, TNK2, TNS4, TP53, TPM1, TTF1, UBE2D1, VHL, VMP1, WT1, YAP1, YBX1
